Organism: Dictyostelium discoideum
Source: Gene Ontology annotations
Aspect: molecular function
Evidence codes: IBA biological aspect of ancestor

Genes annotated directly (2):
- MYH (A/G-specific adenine DNA glycosylase): enables, IBA
- ogg1 (8-oxoguanine DNA-glycosylase): enables, IBA

GO term: 8-oxo-7,8-dihydroguanine DNA N-glycosylase activity
Catalysis of the removal of 8-oxo-7,8-dihydroguanine bases by cleaving the N-C1' glycosidic bond between the oxidized purine and the deoxyribose sugar.
Identifier: GO:0034039
Synonyms: 8-oxoG DNA N-glycosylase activity
Parent terms: is a oxidized purine nucleobase lesion DNA N-glycosylase activity
